microRNA set: establishment or maintenance of epithelial cell apical/basal polarity
Species: Homo sapiens
Database: miEAA, miRPathDB GO Biological process mature

microRNAs (7):
hsa-miR-218-5p, hsa-miR-185-5p, hsa-miR-133b, hsa-miR-200b-3p, hsa-miR-200c-3p, hsa-miR-6732-5p, hsa-miR-92a-2-5p
